cholesterol monooxygenase (side-chain-cleaving) activity
Danio rerio, Gene Ontology annotations

Catalysis of the reaction: cholesterol + reduced adrenal ferredoxin + O2 = pregnenolone + 4-methylpentanal + oxidized adrenal ferredoxin + H2O.

Identifier: GO:0008386
Parent terms: is a steroid hydroxylase activity; is a oxidoreductase activity, acting on paired donors, with incorporation or reduction of molecular oxygen, reduced iron-sulfur protein as one donor, and incorporation of one atom of oxygen
Aspect: molecular function
Evidence codes: IEA electronic annotation

Genes annotated directly (1):
- cyp11a1.2 (cytochrome P450 family 11 subfamily A member 1, tandem duplicate 2): enables, IEA
